Phosphodiesterase 5A (PDE5A)
Therapeutic Target Database, successful target

Gene: PDE5A
Synonyms: cGMP-specific 3',5'-cyclic phosphodiesterase; PDE5A; CGMP-binding cGMP-specific phosphodiesterase; CGB-PDE
Class: Phosphoric diester hydrolase
EC number: EC 3.1.4.35
Function: Plays a role in signal transduction by regulating the intracellular concentration of cyclic nucleotides. This phosphodiesterase catalyzes the specific hydrolysis of cGMP to 5'-GMP. Specifically regulates nitric-oxide-generated cGMP.

Drugs by highest clinical status
Approved: Udenafil (inhibitor); Tadalafil (inhibitor); Vardenafil (binder); Dipyridamole (modulator); Avanafil (modulator); Papaverine (inhibitor); Rhucin (inhibitor)
Phase 3: ICARIIN (inhibitor); EXISULIND (modulator)
Phase 2: PF-489791 (inhibitor)
Phase 1: UK-371800 (inhibitor)
Discontinued in Phase 2: E-4021 (inhibitor); SLX-2101 (inhibitor); SINITRODIL (modulator); DASANTAFIL (inhibitor); EMR-62203 (inhibitor); BRL-61063 (inhibitor)
Discontinued in Phase 1/2: UK-369003 (inhibitor)
Terminated: Trequinsin (inhibitor); SKF-96231 (inhibitor); FR-229934 (inhibitor); ZAPRINAST (inhibitor); IMAZODAN (inhibitor)
Investigative: 7-(2-Hydroxyethyl)-3-O-rhamnosylicariin (inhibitor); Icariside II (inhibitor); CKD-533 (inhibitor); Gamma-Glutamyl[S-(2-Iodobenzyl)Cysteinyl]Glycine (inhibitor); 3,7-Bis(2-hydroxyethyl)icaritin (inhibitor); RWJ-387273 (modulator); SCH-57726 (inhibitor); T0156 (inhibitor); Benzo[1,3]dioxol-5-ylmethyl-quinazolin-4-yl-amine (inhibitor); Cartazolate (inhibitor); Aom-0890 (inhibitor); 8-prenylquercetin (inhibitor); 8-prenylapigenin (inhibitor); TPN-729 (inhibitor); LORNEIC ACID A (inhibitor); SOPHORAFLAVANONE B (inhibitor); SOPHOFLAVESCENOL (inhibitor); ROLIPRAM (inhibitor); KURARINOL (inhibitor); Guanosine-5'-Monophosphate (inhibitor); SCH51866 (inhibitor); KURAIDIN (inhibitor); isobutylmethylxanthine (inhibitor)
